GO term: cytolytic granule membrane
Species: Canis lupus familiaris
Database: Gene Ontology annotations
Description: The lipid bilayer surrounding the cytolytic granule.
Identifier: GO:0101004
Parent terms: is a lysosomal membrane; part of cytolytic granule
Aspect: cellular component
Evidence codes: IEA electronic annotation

Genes annotated directly (4):
- ARL8B (ADP ribosylation factor like GTPase 8B): located in, IEA
- LAMP1 (lysosomal associated membrane protein 1): located in, IEA
- NKG7 (natural killer cell granule protein 7): located in, IEA
- STXBP2 (syntaxin binding protein 2): is active in, IEA | located in, IEA
